protein aggregate center
Schizosaccharomyces pombe, Gene Ontology annotations

Reversible aggregate of misfolded proteins and chaperones formed to shield thermosensitive proteins from degradation until conditions allow disaggregation and refolding.

Identifier: GO:0140453
Synonyms: protein aggregate centre
Parent terms: is a intracellular membraneless organelle
Aspect: cellular component
Evidence codes: IDA direct assay; IEA electronic annotation

Genes annotated directly (12):
- dri1 (RNA-binding protein involved in heterochromatin assembly Dri1): is active in, IDA (existence overlaps cellular response to heat) PMID:33946513
- hrb1 (RNA-binding and mRNA export factor): is active in, IDA (existence overlaps cellular response to heat) PMID:32075773
- hsp104 (heat shock protein Hsp104): is active in, IDA (existence overlaps cellular response to heat) PMID:32075773
- hsp16 (heat shock protein Hsp16): is active in, IDA (existence overlaps cellular response to heat) PMID:32075773
- hsp90 (Hsp90 chaperone): is active in, IDA (existence overlaps cellular response to heat) PMID:32075773
- mas5 (DNAJ domain-containing protein Mas5): is active in, IDA (existence overlaps cellular response to heat) PMID:32075773
- psi1 (DNAJ domain-containing protein Psi1): is active in, IDA (existence overlaps cellular response to heat) PMID:32075773
- pyp1 (protein tyrosine phosphatase Pyp1): is active in, IDA (existence overlaps cellular response to heat) PMID:33225241
- rho1 (Rho family GTPase Rho1): is active in, IDA (existence overlaps cellular response to heat) PMID:32075773
- ssa1 (heat shock protein Ssa1): is active in, IDA (existence overlaps cellular response to heat) PMID:32075773 | located in, IEA
- ssa2 (heat shock protein Ssa2): is active in, IDA (existence overlaps cellular response to heat) PMID:32075773 | located in, IEA
- ura4 (orotidine 5'-phosphate decarboxylase Ura4): is active in, IDA (existence overlaps cellular response to heat) PMID:32075773

Shown not to apply (5):
- scj1 (DNAJ domain-containing protein Scj1): is active in, IDA PMID:32075773
- sks2 (ribosome-associated molecular chaperone Sks2): is active in, IDA PMID:32075773
- zuo1 (zuotin): is active in, IDA PMID:32075773
- bag102 (BAG family molecular chaperone regulator Bag102): is active in, IDA PMID:32075773
- ssz1 (heat shock protein Ssz1): is active in, IDA PMID:32075773
